CTD Gene-Disease Associations
Organism: Homo sapiens
Source: Harmonizome
Disease-gene interactions from manually curated literature

PRSS1, SPINK1, CTRC, CFTR (Hereditary pancreatitis)
AD11 (Alzheimer Disease 11)
UNC13D (Hemophagocytic lymphohistiocytosis, familial, 3)
MRE11 (ATAXIA-TELANGIECTASIA-LIKE DISORDER 1)
AAA2 (Aortic Aneurysm, Familial Abdominal 2)
TJP2, BAAT (Hypercholanemia, Familial)
TTR (Amyloid Neuropathies, Familial)
NKX2-1 (Choreoathetosis, Hypothyroidism, And Neonatal Respiratory Distress)
MEFV (Familial Mediterranean Fever, Autosomal Dominant)
CA8 (Cerebellar Ataxia, Mental Retardation, And Dysequilibrium Syndrome 3)
MECP2 (AUTISM, SUSCEPTIBILITY TO, X-LINKED 3)
CDH15 (Mental Retardation, Autosomal Dominant 3)
PLEC (Epidermolysis Bullosa Simplex With Pyloric Atresia; Epidermolysis bullosa simplex with pyloric atresia (EBS-PA) is a basal subtype of epidermolysis bullosa simplex (EBS, see this term) characterized by generalized severe blistering with widespread congenital absence of skin and pyloric atresia. (Orphanet Rare Disease Ontology, Orphanet_158684))
PIGV (HYPERPHOSPHATASIA WITH MENTAL RETARDATION SYNDROME 1)
EFEMP1 (Glaucoma 1, Open Angle, H)
G6PC3 (Neutropenia, Severe Congenital, Autosomal Recessive 4)
PROS1 (THROMBOPHILIA DUE TO PROTEIN S DEFICIENCY, AUTOSOMAL DOMINANT)
AMN, CUBN (MEGALOBLASTIC ANEMIA 1)
NDRG1 (Smooth Muscle Tumor)
FBLN5 (Macular Degeneration, Age-Related, 3)
BUB1B (PREMATURE CHROMATID SEPARATION TRAIT)
CXCL8 (Pain, Intractable)
NIDDM4 (Diabetes Mellitus, Noninsulin-Dependent, Type 4)
MYH6 (Cardiomyopathy, Familial Hypertrophic, 14)
SLC29A1 (Alcohol Withdrawal Seizures)
UMOD (Glomerulocystic Kidney Disease with Hyperuricemia and Isosthenuria)
ALG3 (Congenital disorder of glycosylation type 1D)
ATRX (Mental retardation-hypotonic facies syndrome, x-linked, 1)
PRL, CSF3 (Infarction)
ILDR1 (Deafness, Autosomal Recessive 42)
